animal
Homo sapiens, Harmonizome dataset TISSUES Curated Tissue Protein Expression Evidence Scores

Any of a kingdom (Animalia) of living things including many-celled organisms and often many of the single-celled ones (as protozoans) that typically differ from plants in having cells without cellulose walls, in lacking chlorophyll and the capacity for photosynthesis, in requiring more complex food materials (as proteins), in being organized to a greater degree of complexity, and in having the capacity for spontaneous movement and rapid motor responses to stimulation. (BRENDA Tissue and Enzyme Source Ontology, BTO_0000042)

Set type: tissue
Association: protein-tissue associations by integrating evidence from manual literature curation
Measurement: association by literature curation

Genes (2164):
A1BG, A1CF, A2M, A2ML1, A4GALT, A4GNT, AAAS, AACS, AADAC, AADACL2, AADACL3, AADAT, AAGAB, AAK1, AAMDC, AAMP, AANAT, AARS1, AARS2, AARSD1, AASDH, AASDHPPT, AASS, AATF, ABAT,
ABCA1, ABCA10, ABCA11P, ABCA12, ABCA13, ABCA2, ABCA3, ABCA4, ABCA5, ABCA6, ABCA7, ABCA8, ABCA9, ABCB1, ABCB10, ABCB4, ABCB5, ABCB6, ABCB7, ABCB8, ABCB9, ABCC1, ABCC10, ABCC11, ABCC12,
ABCC13, ABCC2, ABCC3, ABCC4, ABCC5, ABCC6, ABCC8, ABCD1, ABCD2, ABCD3, ABCD4, ABCE1, ABCF1, ABCF2, ABCF3, ABCG1, ABCG2, ABCG4, ABCG5, ABCG8, ABHD1, ABHD10, ABHD11, ABHD12, ABHD12B,
ABHD13, ABHD14A, ABHD14B, ABHD15, ABHD16A, ABHD17A, ABHD17AP1, ABHD17B, ABHD17C, ABHD18, ABHD2, ABHD3, ABHD4, ABHD5, ABHD6, ABHD8, ABI1, ABI2, ABI3, ABI3BP, ABL1, ABL2, ABLIM1, ABLIM2, ABLIM3,
ABO, ABR, ABRA, ABT1, ABTB2, ABTB3, ACAA1, ACAA2, ACACA, ACACB, ACAD10, ACAD11, ACAD8, ACAD9, ACADL, ACADM, ACADS, ACADSB, ACADVL, ACAN, ACAP1, ACAP2, ACAP3, ACAT1, ACAT2,
ACBD3, ACBD4, ACBD5, ACBD6, ACBD7, ACD, ACE, ACE2, ACER2, ACER3, ACHE, ACIN1, ACKR1, ACKR3, ACLY, ACMSD, ACO1, ACO2, ACOT1, ACOT11, ACOT12, ACOT13, ACOT2, ACOT4, ACOT7,
ACOT8, ACOT9, ACOX1, ACOX2, ACOX3, ACOXL, ACP1, ACP2, ACP3, ACP4, ACP5, ACP6, ACR, ACRV1, ACSBG1, ACSBG2, ACSF2, ACSF3, ACSL1, ACSL3, ACSL4, ACSL5, ACSL6, ACSM2A, ACSM2B,
ACSM3, ACSM5, ACSM6, ACSS1, ACSS2, ACSS3, ACT, ACTA1, ACTA2, ACTB, ACTBL2, ACTC1, ACTG1, ACTG2, ACTL6A, ACTL6B, ACTL7A, ACTL7B, ACTL8, ACTL9, ACTN1, ACTN2, ACTN4, ACTR10, ACTR1A,
ACTR1B, ACTR2, ACTR3, ACTR3B, ACTR3C, ACTR5, ACTR6, ACTR8, ACTRT1, ACTRT2, ACTRT3, ACVR1, ACVR1B, ACVR2A, ACVR2B, ACVRL1, ACY3, ACYP1, ACYP2, ADA, ADAD1, ADAD2, ADAM10, ADAM11, ADAM12,
ADAM15, ADAM17, ADAM18, ADAM19, ADAM2, ADAM20, ADAM21, ADAM22, ADAM23, ADAM28, ADAM29, ADAM30, ADAM32, ADAM33, ADAM5, ADAM7, ADAM8, ADAM9, ADAMDEC1, ADAMTS1, ADAMTS12, ADAMTS13, ADAMTS14, ADAMTS16, ADAMTS17,
ADAMTS18, ADAMTS2, ADAMTS20, ADAMTS3, ADAMTS4, ADAMTS5, ADAMTS6, ADAMTS7, ADAMTS8, ADAMTS9, ADAMTSL1, ADAMTSL2, ADAMTSL3, ADAMTSL4, ADAMTSL5, ADAP1, ADAP2, ADAR, ADARB1, ADARB2, ADAT1, ADAT2, ADAT3, ADCK1, ADCK2,
ADCK5, ADCY1, ADCY10, ADCY2, ADCY3, ADCY4, ADCY5, ADCY6, ADCY7, ADCY8, ADCY9, ADCYAP1, ADCYAP1R1, ADD1, ADD2, ADD3, ADGB, ADGRA1, ADGRA2, ADGRA3, ADGRB1, ADGRB2, ADGRB3, ADGRD1, ADGRE1,
ADGRE5, ADGRF1, ADGRF2P, ADGRF3, ADGRF4, ADGRF5, ADGRG1, ADGRG2, ADGRG3, ADGRG4, ADGRG5, ADGRG6, ADGRG7, ADGRL1, ADGRL2, ADGRL3, ADGRL4, ADGRV1, ADH1A, ADH1B, ADH4, ADH5, ADH6, ADH7, ADHFE1,
ADI1, ADIPOQ, ADIPOR1, ADIPOR2, ADIRF, ADK, ADM, ADM2, ADM5, ADNP, ADNP2, ADO, ADORA1, ADORA2A, ADORA2B, ADORA3, ADPGK, ADPRH, ADPRHL1, ADPRM, ADPRS, ADRA1A, ADRA1B, ADRA1D, ADRA2A,
ADRA2C, ADRB1, ADRB2, ADRB3, ADRM1, ADSL, ADSS1, ADSS2, ADTRP, AEBP1, AEBP2, AEN, AFAP1, AFAP1L1, AFAP1L2, AFF1, AFF2, AFF3, AFF4, AFG3L2, AFM, AFMID, AFP, AFTPH, AGA,
AGAP1, AGAP11, AGAP2, AGAP3, AGBL1, AGBL2, AGBL3, AGBL4, AGBL5, AGER, AGFG1, AGFG2, AGGF1, AGK, AGL, AGMAT, AGMO, AGO1, AGO2, AGO3, AGO4, AGPAT1, AGPAT2, AGPAT3, AGPAT4,
AGPAT5, AGPS, AGR2, AGR3, AGRN, AGRP, AGT, AGTPBP1, AGTR1, AGTR2, AGTRAP, AGXT, AGXT2, AHCTF1, AHCY, AHCYL1, AHCYL2, AHDC1, AHI1, AHNAK, AHNAK2, AHR, AHRR, AHSA1, AHSA2P,
AHSG, AHSP, AICDA, AIDA, AIF1, AIF1L, AIFM1, AIFM2, AIFM3, AIG1, AIM2, AIMP1, AIMP2, AIP, AIPL1, AIRE, AJAP1, AJUBA, AK1, AK2, AK3, AK5, AK6, AK7, AK8,
AK9, AKAP1, AKAP10, AKAP11, AKAP12, AKAP13, AKAP14, AKAP17A, AKAP19, AKAP3, AKAP4, AKAP5, AKAP6, AKAP7, AKAP8, AKAP8L, AKAP9, AKIP1, AKIRIN1, AKIRIN2, AKNA, AKNAD1, AKR1A1, AKR1B1, AKR1B10,
AKR1B15, AKR1C1, AKR1C2, AKR1C3, AKR1C4, AKR1C8, AKR1D1, AKR1E2, AKR7A2, AKR7A3, AKR7L, AKT1, AKT1S1, AKT2, AKT3, AKTIP, ALAD, ALAS1, ALAS2, ALB, ALCAM, ALDH16A1, ALDH18A1, ALDH1A1, ALDH1A2,
ALDH1A3, ALDH1B1, ALDH1L1, ALDH1L2, ALDH2, ALDH3A1, ALDH3A2, ALDH3B1, ALDH3B2, ALDH4A1, ALDH5A1, ALDH6A1, ALDH7A1, ALDH8A1, ALDH9A1, ALDOA, ALDOC, ALG1, ALG10, ALG11, ALG12, ALG13, ALG14, ALG1L1P, ALG2,
ALG3, ALG5, ALG6, ALG8, ALG9, ALK, ALKBH1, ALKBH2, ALKBH3, ALKBH4, ALKBH5, ALKBH6, ALKBH7, ALKBH8, ALLC, ALMS1, ALOX12, ALOX12B, ALOX15, ALOX15B, ALOX5, ALOX5AP, ALOXE3, ALPG, ALPI,
ALPK1, ALPK2, ALPK3, ALPL, ALPP, ALS2, ALS2CL, ALX1, ALX3, ALX4, ALYREF, AMACR, AMBN, AMBP, AMBRA1, AMD1, AMDHD1, AMDHD2, AMELX, AMELY, AMER1, AMER2, AMER3, AMFR, AMH,
AMHR2, AMIGO1, AMIGO2, AMMECR1, AMOT, AMOTL1, AMOTL2, AMPD1, AMPD2, AMPD3, AMPH, AMT, AMY1A, AMY1B, AMY1C, AMY2A, AMY2B, AMZ1, AMZ2, ANAPC1, ANAPC10, ANAPC11, ANAPC13, ANAPC15, ANAPC16,
ANAPC2, ANAPC4, ANAPC5, ANAPC7, ANG, ANGPT1, ANGPT2, ANGPT4, ANGPTL1, ANGPTL2, ANGPTL3, ANGPTL4, ANGPTL5, ANGPTL6, ANGPTL7, ANK1, ANK2, ANK3, ANKAR, ANKDD1A, ANKEF1, ANKFY1, ANKH, ANKHD1, ANKIB1,
ANKLE2, ANKMY1, ANKMY2, ANKRA2, ANKRD1, ANKRD11, ANKRD12, ANKRD13A, ANKRD13B, ANKRD13C, ANKRD13D, ANKRD17, ANKRD19P, ANKRD2, ANKRD20A1, ANKRD20A3P, ANKRD23, ANKRD26, ANKRD27, ANKRD28, ANKRD33, ANKRD34A, ANKRD34B, ANKRD37, ANKRD42,
ANKRD46, ANKRD49, ANKRD54, ANKRD6, ANKRD7, ANKS1A, ANKS1B, ANKS4B, ANKS6, ANKZF1, ANLN, ANO1, ANO10, ANO2, ANO3, ANO4, ANO5, ANO6, ANO8, ANO9, ANOS1, ANP32A, ANP32B, ANP32D, ANP32E,
ANPEP, ANTXR1, ANTXR2, ANXA1, ANXA10, ANXA11, ANXA13, ANXA2, ANXA3, ANXA4, ANXA5, ANXA6, ANXA7, ANXA8, ANXA8L1, ANXA9, AOAH, AOC2, AOC3, AOPEP, AOX1, AP1AR, AP1B1, AP1G1, AP1G2,
AP1M1, AP1M2, AP1S1, AP1S2, AP1S3, AP2A1, AP2A2, AP2B1, AP2M1, AP2S1, AP3B1, AP3B2, AP3D1, AP3M1, AP3M2, AP3S1, AP3S2, AP4B1, AP4E1, AP4M1, AP4S1, AP5M1, AP5S1, AP5Z1, APAF1,
APBA1, APBA2, APBA3, APBB1, APBB1IP, APBB2, APBB3, APC, APC2, APCDD1, APCDD1L, APCS, APEH, APEX1, APEX2, APH1A, APH1B, API5, APIP, APLF, APLN, APLNR, APLP1, APLP2, APMAP,
APOA1, APOA2, APOA4, APOA5, APOB, APOBEC1, APOBEC2, APOBEC3A, APOBEC3B, APOBEC3C, APOBEC3D, APOBEC3F, APOBEC3G, APOBEC3H, APOBEC4, APOBR, APOC1, APOC2, APOC3, APOC4, APOD, APOE, APOF, APOH, APOL1,
APOL2, APOL3, APOL4, APOL5, APOL6, APOLD1, APOM, APOO, APP, APPBP2, APPL1, APPL2, APRG1, APRT, APTX, AQP1, AQP10, AQP11, AQP12A, AQP2, AQP3, AQP4, AQP5, AQP6, AQP7,
AQP8, AQP9, AQR, AR, ARAF, ARAP1, ARAP2, ARAP3, ARCN1, AREG, AREL1, ARF1, ARF3, ARF4, ARF5, ARF6, ARFGAP1, ARFGAP2, ARFGAP3, ARFGEF1, ARFGEF2, ARFGEF3, ARFIP1, ARFIP2, ARFRP1,
ARG1, ARG2, ARGLU1, ARHGAP1, ARHGAP10, ARHGAP11A, ARHGAP11B, ARHGAP12, ARHGAP15, ARHGAP17, ARHGAP18, ARHGAP19, ARHGAP20, ARHGAP21, ARHGAP22, ARHGAP23, ARHGAP24, ARHGAP25, ARHGAP26, ARHGAP27, ARHGAP28, ARHGAP29, ARHGAP30, ARHGAP31, ARHGAP32,
ARHGAP33, ARHGAP35, ARHGAP36, ARHGAP39, ARHGAP4, ARHGAP42, ARHGAP44, ARHGAP5, ARHGAP6, ARHGAP8, ARHGAP9, ARHGDIA, ARHGDIB, ARHGDIG, ARHGEF1, ARHGEF10, ARHGEF10L, ARHGEF11, ARHGEF12, ARHGEF15, ARHGEF16, ARHGEF17, ARHGEF18, ARHGEF19, ARHGEF2,
ARHGEF25, ARHGEF26, ARHGEF28, ARHGEF3, ARHGEF33, ARHGEF37, ARHGEF38, ARHGEF39, ARHGEF4, ARHGEF40, ARHGEF5, ARHGEF6, ARHGEF7, ARHGEF9, ARID1A, ARID1B, ARID2, ARID3A, ARID3B, ARID4A, ARID4B, ARID5A, ARID5B, ARIH1, ARIH2,
ARIH2OS, ARL1, ARL10, ARL11, ARL13A, ARL13B, ARL14, ARL14EP, ARL15, ARL16, ARL17A, ARL17B, ARL2, ARL2BP, ARL3, ARL4A, ARL4C, ARL4D, ARL5A, ARL5B, ARL6, ARL6IP1, ARL6IP4, ARL6IP5, ARL6IP6,
ARL8A, ARL8B, ARLN, ARMC1, ARMC10, ARMC12, ARMC3, ARMC6, ARMC7, ARMC9, ARMCX1, ARMCX2, ARMCX3, ARMCX4, ARMCX6, ARMH4, ARNT, ARNT2, ARPC1A, ARPC2, ARPC3, ARPC4, ARPC5, ARPC5L, ARPIN,
ARPP19, ARPP21, ARR3, ARRB1, ARRB2, ARRDC1, ARRDC2, ARRDC3, ARRDC4, ARSA, ARSB, ARSD, ARSF, ARSG, ARSI, ARSJ, ARSK, ARSL, ART1, ART3, ART4, ART5, ARTN, ARV1, ARVCF,
AS3MT, ASAH1, ASAP1, ASAP2, ASAP3, ASB1, ASB10, ASB11, ASB12, ASB13, ASB14, ASB15, ASB16, ASB17, ASB18, ASB2, ASB3, ASB4, ASB5, ASB6, ASB7, ASB8, ASB9, ASCC1, ASCC2,
ASCC3, ASCL1, ASCL4, ASF1A, ASF1B, ASGR1, ASGR2, ASH1L, ASH2L, ASIC1, ASIC2, ASIC3, ASIC4, ASIC5, ASL, ASMT, ASMTL, ASNS, ASNSD1, ASPA, ASPDH, ASPG, ASPH, ASPHD1, ASPHD2,
ASPM, ASPN, ASPRV1, ASPSCR1, ASRGL1, ASS1, ASTE1, ASTN1, ASTN2, ASXL1, ASXL2, ASXL3, ASZ1, ATAD1, ATAD2, ATAD2B, ATAD3A, ATAD3B, ATAD3C, ATAD5, ATAT1, ATCAY, ATE1, ATF1, ATF2,
ATF3, ATF4, ATF5, ATF6, ATF6B, ATF7, ATF7IP, ATF7IP2, ATG10, ATG101, ATG12, ATG13, ATG14, ATG16L1, ATG16L2, ATG2A, ATG2B, ATG3, ATG4A, ATG4B, ATG4C, ATG4D, ATG5, ATG7, ATG9A,
ATG9B, ATIC, ATL1, ATL2, ATL3, ATM, ATMIN, ATN1, ATOH7, ATOH8, ATOX1, ATP10A, ATP10B, ATP10D, ATP11A, ATP11B, ATP11C, ATP12A, ATP13A1, ATP13A2, ATP13A3, ATP13A4, ATP13A5, ATP1A1, ATP1A2,
ATP1A3, ATP1A4, ATP1B1, ATP1B2, ATP1B3, ATP1B4, ATP2A1, ATP2A2, ATP2A3, ATP2B1, ATP2B2, ATP2B3, ATP2B4, ATP2C1, ATP2C2, ATP4A, ATP4B, ATP5F1A, ATP5F1B, ATP5F1C, ATP5F1D, ATP5F1E, ATP5IF1, ATP5MC1, ATP5MC2,
ATP5MC3, ATP5ME, ATP5MF, ATP5MG, ATP5MJ, ATP5PB, ATP5PD, ATP5PF, ATP5PO, ATP6AP1, ATP6AP1L, ATP6AP2, ATP6V0A1, ATP6V0A2, ATP6V0A4, ATP6V0B, ATP6V0C, ATP6V0D1, ATP6V0D2, ATP6V0E1, ATP6V0E2, ATP6V1A, ATP6V1B1, ATP6V1B2, ATP6V1C1,
ATP6V1C2, ATP6V1D, ATP6V1E1, ATP6V1E2, ATP6V1F, ATP6V1G1, ATP6V1G2, ATP6V1H, ATP7A, ATP7B, ATP8A1, ATP8A2, ATP8B1, ATP8B2, ATP8B3, ATP8B4, ATP9A, ATP9B, ATPAF1, ATPAF2, ATR, ATRAID, ATRIP, ATRN, ATRNL1,
ATRX, ATXN1, ATXN10, ATXN1L, ATXN2, ATXN2L, ATXN3, ATXN7, ATXN7L3, AUH, AUNIP, AUP1, AURKA, AURKAIP1, AURKB, AURKC, AVEN, AVIL, AVL9, AVP, AVPI1, AVPR1A, AVPR1B, AVPR2, AWAT1,
AXIN1, AXIN2, AXL, AZGP1, AZI2, AZIN1, AZU1, B2M, B3GALNT1, B3GALNT2, B3GALT1, B3GALT2, B3GALT4, B3GALT5, B3GALT6, B3GAT1, B3GAT2, B3GAT3, B3GLCT, B3GNT1, B3GNT3, B3GNT4, B3GNT5, B3GNT6, B3GNT7,
B3GNT9, B4GALNT1, B4GALNT2, B4GALNT3, B4GALNT4, B4GALT1, B4GALT2, B4GALT3, B4GALT4, B4GALT5, B4GALT6, B4GALT7, B9D1, B9D2, BAALC, BAAT, BABAM1, BABAM2, BACC1, BACE1, BACE2, BACH1, BACH2, BAD, BAG1,
BAG2, BAG3, BAG4, BAG5, BAG6, BAGE2, BAGE3, BAHCC1, BAHD1, BAIAP2, BAIAP2L1, BAIAP2L2, BAIAP3, BAK1, BAMBI, BANF1, BANF2, BANK1, BANP, BAP1, BARD1, BARHL1, BARX1, BARX2, BASP1,
BATF, BATF2, BATF3, BAX, BAZ1A, BAZ1B, BAZ2A, BAZ2B, BBC3, BBOF1, BBOX1, BBS1, BBS10, BBS12, BBS2, BBS4, BBS5, BBS7, BBS9, BBX, BCAM, BCAN, BCAP29, BCAP31, BCAR1,
BCAR3, BCAS1, BCAS2, BCAS3, BCAS4, BCAT1, BCAT2, BCCIP, BCDIN3D, BCHE, BCKDHA, BCKDHB, BCKDK, BCL10, BCL11A, BCL11B, BCL2, BCL2A1, BCL2L1, BCL2L10, BCL2L11, BCL2L12, BCL2L13, BCL2L14, BCL2L15,
BCL2L2, BCL3, BCL6, BCL6B, BCL7A, BCL7B, BCL7C, BCL9, BCL9L, BCLAF1, BCO1, BCO2, BCOR, BCORL1, BCR, BCS1L, BDH1, BDH2, BDKRB1, BDKRB2, BDNF, BDP1, BEAN1, BECN1, BEGAIN,
BEND5, BEND6, BEND7, BEST1, BEST2, BEST3, BET1, BET1L, BEX1, BEX2, BEX4, BEX5, BFAR, BFSP1, BFSP2, BGN, BHLHE40, BHMT, BHMT2, BICC1, BICD1, BICD2, BICDL1, BID, BIK,
BIN1, BIN2, BIN3, BIRC2, BIRC3, BIRC5, BIRC6, BIRC7, BIRC8, BIVM, BKGD, BLCAP, BLID, BLK, BLM, BLMH, BLNK, BLOC1S1, BLOC1S2, BLOC1S3, BLOC1S4, BLOC1S5, BLOC1S6, BLVRA, BLVRB,
BLZF1, BMAL1, BMAL2, BMF, BMI1, BMP1, BMP10, BMP2K, BMP4, BMP5, BMP6, BMP7, BMP8B, BMPER, BMPR1A, BMPR1B, BMPR2, BMS1, BMX, BNC1, BNC2, BNIP1, BNIP2, BNIP3, BNIP3L,
BNIPL, BOC, BOD1, BOD1L1, BOK, BOLA1, BOLA2, BOLA2B, BOLA3, BOLL, BOP1, BORA, BPGM, BPHL, BPI, BPIFA1, BPIFA2, BPIFA3, BPIFB1, BPIFB2, BPIFB3, BPIFB4, BPIFB6, BPIFC, BPNT1,
BPTF, BRAF, BRAP, BRAT1, BRCA1, BRCA2, BRCC3, BRD1, BRD2, BRD3, BRD4, BRD7, BRD8, BRD9, BRDT, BRF1, BRF2, BRI3, BRICD5, BRINP2, BRINP3, BRIP1, BRIX1, BRME1, BRMS1,
BRMS1L, BROX, BRPF1, BRPF3, BRS3, BRSK1, BRSK2, BRWD1, BRWD3, BSCL2, BSG, BSN, BSND, BSPH1, BSPRY, BST1, BST2, BTAF1, BTBD1, BTBD10, BTBD2, BTBD3, BTBD6, BTBD7, BTBD8,
BTBD9, BTC, BTD, BTF3, BTG1, BTG2, BTG3, BTG4, BTK, BTLA, BTN1A1, BTN2A1, BTN2A2, BTN3A1, BTN3A2, BTN3A3, BTNL3, BTNL8, BTNL9, BTRC, BUB1, BUB1B, BUB3, BUD13, BUD31,
BYSL, BZW1, BZW2, C10orf105, C10orf90, C11orf24, C11orf52, C11orf68, C11orf87, C12orf57, C14orf119, C14orf132, C14orf180, C14orf39, C14orf93, C15orf61, C15orf62, C16orf46, C16orf54, C16orf78, C16orf89, C17orf67, C17orf78, C18orf32, C18orf54,
C19orf12, C19orf18, C19orf33, C19orf47, C1D, C1GALT1, C1GALT1C1, C1orf115, C1orf116, C1orf159, C1orf162, C1orf174, C1orf198, C1orf35, C1orf52, C1orf54, C1orf56, C1orf87, C1QA, C1QB, C1QBP, C1QC, C1QL1, C1QL3, C1QL4,
C1QTNF1, C1QTNF2, C1QTNF3, C1QTNF4, C1QTNF5, C1QTNF6, C1QTNF7, C1QTNF8, C1QTNF9, C1QTNF9B, C1R, C1RL, C1S, C2, C20orf141, C2CD2, C2CD2L, C2CD3, C2CD4A, C2CD5, C2orf15, C2orf66, C2orf69, C3, C3AR1,
C3orf18, C3orf38, C3orf52, C3P1, C4A, C4B, C4BPA, C4BPB, C5, C5AR1, C5AR2, C5orf15, C5orf46, C6, C6orf120, C6orf136, C6orf15, C6orf47, C6orf58, C6orf62, C6orf89, C7, C8A, C8B, C8G,
C8orf44, C9, C9orf57, C9orf72, C9orf78, CA1, CA10, CA11, CA12, CA13, CA14, CA2, CA3, CA4, CA5A, CA5B, CA5BP1, CA7, CA8, CA9, CAAP1, CAB39, CAB39L, CABIN1, CABLES1,
CABLES2, CABP1, CABP2, CABP4, CABP5, CABP7, CABS1, CABYR, CACFD1, CACHD1, CACNA1A, CACNA1B, CACNA1C, CACNA1D, CACNA1E, CACNA1F, CACNA1G, CACNA1H, CACNA1I, CACNA1S, CACNA2D1, CACNA2D2, CACNA2D3, CACNA2D4, CACNB1,
CACNB2, CACNB3, CACNB4, CACNG1, CACNG2, CACNG3, CACNG4, CACNG5, CACNG6, CACNG7, CACNG8, CACTIN, CACUL1, CACYBP, CAD, CADM1, CADM2, CADM3, CADM4, CADPS, CADPS2, CALB1, CALB2, CALCA, CALCB,
CALCOCO1, CALCOCO2, CALCR, CALCRL, CALD1, CALHM1, CALHM2, CALHM3, CALM1, CALM2, CALM3, CALML3, CALML4, CALML5, CALML6, CALN1, CALR, CALR3, CALU, CALY, CAMK1, CAMK1D, CAMK2A, CAMK2B, CAMK2D,
CAMK2G, CAMK2N1, CAMK2N2, CAMK4, CAMKK1, CAMKK2, CAMKMT, CAMKV, CAMLG, CAMP, CAMSAP1, CAMSAP2, CAMSAP3, CAMTA1, CAMTA2, CAND1, CAND2, CANT1, CANX, CAP1, CAP2, CAPG, CAPN1, CAPN10, CAPN11,
CAPN12, CAPN13, CAPN14, CAPN15, CAPN2, CAPN3, CAPN5, CAPN6, CAPN7, CAPN8, CAPN9, CAPNS1, CAPRIN1, CAPRIN2, CAPS, CAPS2, CAPSL, CAPZA1, CAPZA2, CAPZA3, CAPZB, CARD10, CARD11, CARD14, CARD16,
CARD17P, CARD19, CARD6, CARD8, CARD9, CARF, CARHSP1, CARM1, CARNS1, CARS1, CARS2, CARTPT, CASC3, CASD1, CASK, CASKIN1, CASKIN2, CASP10, CASP14, CASP2, CASP3, CASP4, CASP5, CASP6, CASP7,
CASP8, CASP8AP2, CASP9, CASQ1, CASQ2, CASR, CASS4, CAST, CASZ1, CAT, CATIP, CATSPER1, CATSPER2, CATSPER3, CATSPERB, CATSPERD, CATSPERE, CATSPERG, CAV1, CAV2, CAV3, CBARP, CBFA2T2, CBFA2T3, CBFB,
CBL, CBLB, CBLC, CBLL1, CBLN1, CBLN2, CBLN4, CBR1, CBR3, CBR4, CBS, CBX1, CBX2, CBX3, CBX4, CBX5, CBX6, CBX7, CBX8, CBY1, CC2D1A, CC2D1B, CC2D2A, CCAR1, CCAR2,
CCBE1, CCDC106, CCDC107, CCDC110, CCDC124, CCDC125, CCDC126, CCDC134, CCDC136, CCDC137, CCDC14, CCDC15, CCDC167, CCDC174, CCDC180, CCDC181, CCDC184, CCDC25, CCDC28B, CCDC3, CCDC30, CCDC39, CCDC40, CCDC47, CCDC50,
CCDC51, CCDC59, CCDC6, CCDC61, CCDC62, CCDC66, CCDC70, CCDC77, CCDC78, CCDC8, CCDC80, CCDC85B, CCDC86, CCDC87, CCDC88A, CCDC88B, CCDC88C, CCDC89, CCDC9, CCDC90B, CCDC91, CCDC92, CCDC9B, CCHCR1, CCIN,
CCK, CCKAR, CCKBR, CCL1, CCL11, CCL13, CCL14, CCL15, CCL16, CCL17, CCL18, CCL19, CCL2, CCL20, CCL21, CCL22, CCL23, CCL24, CCL25, CCL26, CCL27, CCL28, CCL3, CCL3L1, CCL4,
CCL4L1, CCL4L2, CCL5, CCL7, CCL8, CCM2, CCNA1, CCNA2, CCNB1, CCNB1IP1, CCNB2, CCNB3, CCNC, CCND1, CCND2, CCND3, CCNDBP1, CCNE1, CCNE2, CCNF, CCNG1, CCNG2, CCNH, CCNI, CCNI2,
CCNJ, CCNJL, CCNK, CCNL1, CCNL2, CCNO, CCNT1, CCNT2, CCNY, CCNYL1, CCP110, CCPG1, CCR1, CCR2, CCR3, CCR4, CCR5, CCR6, CCR7, CCR8, CCRL2, CCS, CCSAP, CCSER2, CCT2,
CCT3, CCT4, CCT5, CCT6A, CCT6B, CCT7, CCT8, CCT8L2, CCZ1, CCZ1B, CD109, CD14, CD151, CD160, CD163, CD163L1, CD164, CD177, CD180, CD19, CD1A, CD1B, CD1C, CD1D, CD1E,
CD2, CD200, CD200R1, CD200R1L, CD207, CD209, CD22, CD226, CD24, CD244, CD247, CD248, CD27, CENPS, CFAP263, CFAP298, CFAP410, CFAP418, CFAP65, CFAP68, CFAP95, CHLSN, COA8, COQ8A, COQ8B,
COXFA4L3, CPLANE1, CRYBG1, CRYBG2, CSTPP1, CYBC1, CYREN, CZIB, DEPP1, DEUP1, DGLUCY, DIPK2A, DMAC2, DMAC2L, DNAAF19, DUSP15, ECRG4, EMSY, EPOP, ERG28, FAAP100, FAAP20, FAAP24, FAM174C, FAM194C,
FAM241A, FAM241B, FIMP1, FLACC1, FMC1, FNDC11, FSAF1, GATD3, GCNA, GET3, GOLM2, GPAT3, GPAT4, GPRASP3, GRK2, GRK3, HIKESHI, HPF1, INTS13, IRX2-DT, JAML, JHY, KASH5, KCNJ5-AS1, KNL1,
KPLCE, KYAT1, KYAT3, LINC02691, LINC02903, LINC02905, LMTK1, LRMDA, LTAP1, MACIR, MAIP1, MAPDA, MCUB, MICOS13, MIR9-1HG, MISO1, MPIG6B, MTNAP1, MTRES1, MTRFR, NAXD, NAXE, NCBP3, ODAD1, ODAD2,
ODAPH, ODR4, PAXX, PCOTH, PGGHG, PKD1L1-AS1, POPDC1, PPDPFL, PRMT2IP, QTGAL, RHEX, RLIG1, RMC1, RMP64, RPP38-DT, RTL10, RTRAF, RUSF1, S1PR3, SAMTOR, SELENOH, SGF29, SLC19A4P, SLF1, SMIM29,
SNHG28, SOFU1, SPACA9, SPACDR, SPATA31H1, SPEM2, SPMIP6, SPOUT1, SPRING1, STUM, SVBP, TCIM, TEKTL1, TERB1, TLE5, TMEM266, TMEM267, TMEM268, TMEM273, TRMO, TSBP1, TSLIG2, TSPOAP1, TWNK, UQCC4,
UQCC6, VMA22, VPS35L, VPS50, VSIR, WASHC3, YJU2B, YWHAH-AS1, ZNF22-AS1, ZNG1A, ZNG1B, ZNG1C, ZNG1E, ZSWIM9
